# dolichyl monophosphate biosynthetic process

Organism: Candida albicans SC5314
Source: Gene Ontology annotations
Aspect: biological process
Evidence codes: IBA biological aspect of ancestor; IMP mutant phenotype

The chemical reactions and pathways resulting in the formation of dolichyl monophosphate, a phosphorylated dolichol derivative.

Genes annotated directly (1):
- RER2 (ditrans,polycis-polyprenyl diphosphate synthase): acts upstream of or within, IMP PMID:24875421 | involved in, IBA

Genes annotated directly: involved in, IBA (4):
CAALFM_C302690CA, DFG10, NUS1, SRT1

Identifier: GO:0043048
Synonyms: dolichyl monophosphate anabolism; dolichyl monophosphate biosynthesis; dolichyl monophosphate formation; dolichyl monophosphate synthesis
Parent terms: is a phospholipid biosynthetic process
